GO term: microtubule plus-end binding
Species: Candidozyma auris
Database: Gene Ontology annotations
Description: Binding to the plus end of a microtubule.
Identifier: GO:0051010
Parent terms: is a microtubule binding
Aspect: molecular function
Evidence codes: IEA electronic annotation

Genes annotated directly (2):
- B9J08_000970: enables, IEA
- B9J08_002403: enables, IEA
